Dysplastic Nevus Syndrome
Homo sapiens, DisGeNET, all sources

UMLS: C0013403
Class: Neoplastic Process

Score below 0.1, mostly text-mined (15):
CDKN2A, BRAF, BRCA2, CDK4, CDKN3, GHRHR, HRAS, IGFBP2, ING2, MCM2, TP53, XRCC3, XRS, BAP1, H3P10
